# aspartic acid methylthiotransferase activity

Organism: Pseudomonas aeruginosa PAO1
Source: Gene Ontology annotations
Aspect: molecular function
Evidence codes: IBA biological aspect of ancestor

Catalysis of the methylthiolation (-SCH3 addition) of the beta-carbon of peptidyl-aspartic acid to form peptidyl-L-beta-methylthioaspartic acid.

Genes annotated directly (1):
- PA0916 (ribosomal protein S12 methylthiotransferase RimO): enables, IBA

Identifier: GO:0035599
Parent terms: is a methylthiotransferase activity
